# HS2ST1

Organism: Homo sapiens
Source: miEAA, NPInter mature

microRNAs (16):
- hsa-miR-653-5p
- hsa-miR-3145-3p
- hsa-miR-494-3p
- hsa-miR-513a-3p
- hsa-miR-936
- hsa-miR-1185-5p
- hsa-miR-27b-3p
- hsa-miR-587
- hsa-miR-376a-3p
- hsa-miR-548k
- hsa-miR-376b-3p
- hsa-miR-141-3p
- hsa-miR-222-3p
- hsa-miR-27a-3p
- hsa-miR-200a-3p
- hsa-miR-3194-5p
